# autism spectrum disorder

Organism: Drosophila melanogaster
Source: Alliance of Genome Resources disease annotations
Evidence codes: IEA electronic annotation

A pervasive developmental disorder that is a spectrum of psychological conditions. The disease has symptom widespread abnormalities of social interactions and communication, has symptom severely restricted interests and has symptom highly repetitive behavior.

Associated genes (125):
- nAChRalpha3 (nicotinic Acetylcholine Receptor alpha3): implicated via orthology, IEA based on Chrnb2 (Mmu)
- stmA (stambha A): implicated via orthology, IEA based on EFR3 (Sce)
- AP-2alpha (Adaptor Protein complex 2, alpha subunit): implicated via orthology, IEA based on ap2a1 (Dre)
- Lcch3 (Ligand-gated chloride channel homolog 3): implicated via orthology, IEA based on Gabrb3 (Mmu)
- row (relative of woc): implicated, CEA (P{GD12377}unspecified) PMID:26942287 | implicated via orthology, IEA based on Pogz (Mmu)
- Septin4 (Septin 4): implicated, CEA (P{GawB}Septin4<NP7170>|PBac{SAstopDsRed}pasha<LL03660>) PMID:25816101
- rg (rugose): implicated, CEA (P{lacW}rg<p2>) PMID:26100104; CEA (rg<γ9>) PMID:26100104; CEA (P{lacW}rg<p6>) PMID:26100104; 1 more | implicated via orthology, IEA based on Nbea (Mmu), sel-2 (Cel)
- para (paralytic): implicated via orthology, IEA based on Scn1a (Mmu), Scn2a (Mmu)
- shi (shibire): implicated, CEA (P{UAS-α-Spec.G}unspecified|P{UAS-shi.G}unspecified) PMID:25816101
- pk (prickle): implicated via orthology, IEA based on Prickle1 (Mmu)
- pasha (partner of drosha): implicated, CEA (P{GawB}Septin4<NP7170>|PBac{SAstopDsRed}pasha<LL03660>) PMID:25816101; CEA (Mi{ET1}org-1<MB01466>|PBac{SAstopDsRed}pasha<LL03660>) PMID:25816101
- Nlg2 (Neuroligin 2): implicated, CEA (Nlg3<KO127>|TI{TI}Nlg2<KO70>) PMID:38026694; CEA (TI{TI}Nlg2<KO70>) PMID:37853189; CEA (TI{TI}Nlg2<KO17>) PMID:23792025 | implicated via orthology, IEA based on Nlgn1 (Mmu), Nlgn3 (Mmu), Nlgn3 (Rno), nlg-1 (Cel)
- DAT (Dopamine transporter): implicated, CEA (roo{}DAT<fmn>) PMID:25774383; CEA (roo{}DAT<fmn>|M{UAS-hSLC6A3.ΔN336}unspecified) PMID:30755521 | implicated via orthology, IEA based on SLC6A3 (Hsa)
- p120ctn (p120 catenin): implicated, CEA (p120ctn<308>) PMID:25816101
- Cyfip (Cytoplasmic FMR1 interacting protein): implicated via orthology, IEA based on CYFIP1 (Hsa) | marker via orthology, IEA based on CYFIP1 (Hsa)
- aralar1 (aralar1): marker via orthology, IEA based on SLC25A12 (Hsa)
- Elp2 (Elongator complex protein 2): implicated via orthology, IEA based on Elp2 (Mmu)
- esn (espinas): implicated via orthology, IEA based on Prickle1 (Mmu)
- Cul3 (Cullin 3): implicated, CEA (P{NIG.11861R}unspecified) PMID:38233464
- Srp54 (Splicing regulatory protein 54): marker via orthology, IEA based on SRSF11 (Hsa)
- Frmd5 (FERM domain containing): implicated via orthology, IEA based on Frmd5 (Mmu)
- lab (labial): implicated via orthology, IEA based on HOXA1 (Hsa)
- gb (genderblind): implicated via orthology, IEA based on Slc7a5 (Mmu)
- osa (osa): implicated via orthology, IEA based on Arid1b (Mmu)
- Pif1A (PFTAIRE-interacting factor 1A): implicated via orthology, IEA based on Jakmip1 (Mmu)
- shps (sheepish): implicated via orthology, IEA based on MAOA (Hsa)
- Syn (Synapsin): implicated via orthology, IEA based on Syn1 (Mmu), Syn2 (Mmu), Syn3 (Mmu)
- tio (tiptop): implicated via orthology, IEA based on Tshz3 (Mmu)
- Dscam1 (Down syndrome cell adhesion molecule 1): implicated, CEA (P{GD2596}unspecified) PMID:28191889
- Chd1 (Chromodomain-helicase-DNA-binding protein 1): implicated, CEA (Chd1<1>) PMID:32609087; CEC (Chd1<1>) PMID:32609087
- Fas3 (Fasciclin 3): implicated via orthology, IEA based on CADM2 (Hsa)
- Tsc1 (Tsc1): implicated, CEA (P{TRiP.JF01262}unspecified) PMID:27335463; CEA (Tsc1<R453X>) PMID:27335463
- Fmr1 (Fragile X messenger ribonucleoprotein 1): implicated, CEA (P{RS3}Fmr1<CB-0950-3>) PMID:27335463; CEA (P{TRiP.HMS00248}unspecified) PMID:27335463; CEA (Fmr1<B55>) PMID:20519966; 3 more | implicated via orthology, IEA based on Fmr1 (Mmu), Fmr1 (Rno), fmr1 (Dre)
- eIF4E7 (eukaryotic translation initiation factor 4E7): implicated via orthology, IEA based on CDC33 (Sce), Eif4e (Mmu)
- ball (ballchen): implicated via orthology, IEA based on Vrk3 (Mmu)
- Nrx-IV (Neurexin IV): implicated, CEA (Nrx-IV<4304>) PMID:25816101 | implicated via orthology, IEA based on CNTNAP2 (Hsa), Cntnap2 (Mmu), Cntnap2 (Rno)
- Cadps (Calcium-dependent secretion activator): implicated via orthology, IEA based on Cadps2 (Mmu)
- comt (comatose): implicated via orthology, IEA based on Nsf (Mmu)
- IRSp53 (Insulin receptor substrate 53 kDa): implicated via orthology, IEA based on BAIAP2 (Hsa)
- Nrx-1 (Neurexin 1): implicated, CEA (Nrx-1<273>) PMID:28710284; CEA (Nrx-1<Δ83>|Nlg3<KO127>) PMID:38026694; CEA (Nrx-1<241>) PMID:35617143; 6 more | implicated via orthology, IEA based on NRXN1 (Hsa), Nrxn1 (Mmu), Nrxn1 (Rno), Nrxn2 (Mmu), nrx-1 (C
- sba (six-banded): implicated via orthology, IEA based on MBD5 (Hsa), MBD6 (Hsa)
- mnd (minidiscs): implicated via orthology, IEA based on Slc7a5 (Mmu)
- CaMKII (Calcium/calmodulin-dependent protein kinase II): implicated via orthology, IEA based on Camk2a (Mmu)
- Cbp53E (Calbindin 53E): implicated via orthology, IEA based on scgn (Dre)
- Naa15-16 (N(alpha)-acetyltransferase 15/16): implicated via orthology, IEA based on NAT1 (Sce)
- eIF4E1 (eukaryotic translation initiation factor 4E1): implicated via orthology, IEA based on CDC33 (Sce), Eif4e (Mmu)
- eIF4E6 (eukaryotic translation initiation factor 4E6): implicated via orthology, IEA based on CDC33 (Sce), Eif4e (Mmu)
- CG8665 (uncharacterized protein): implicated via orthology, IEA based on ALDH1L1 (Hsa)
- en (engrailed): implicated via orthology, IEA based on En2 (Mmu)
- Ube3a (Ubiquitin protein ligase E3A): implicated, CEA (P{UAS-FLAG-Ube3a}unspecified) PMID:25948754; CEA (P{EP}Ube3a<EP3214>) PMID:27335463; CEA (P{TRiP.JF03406}unspecified) PMID:27335463
- tsh (teashirt): implicated via orthology, IEA based on Tshz3 (Mmu)
- 5-HT2B (5-hydroxytryptamine (serotonin) receptor 2B): implicated, CEA (P{KK111548}unspecified) PMID:36253869; CEA (5-HT2B<KO.46-2>) PMID:36253869; CEA (5-HT2B<KO.5-1>) PMID:36253869
- Cph (Chronophage): implicated via orthology, IEA based on BCL11A (Hsa)
- Abca3 (ATP binding cassette subfamily A member 3): implicated, CEA (P{TRiP.HMS01796}unspecified) PMID:31751555; CEA (P{GD3708}unspecified) PMID:31751555; CEA (P{GD3708}unspecified) PMID:29092799; 1 more
- l(2)05287 (lethal (2) 05287): implicated via orthology, IEA based on NAN1 (Sce)
- CG10793 (uncharacterized protein): implicated via orthology, IEA based on katnal2 (Dre)
- inv (invected): implicated via orthology, IEA based on En2 (Mmu)
- hh (hedgehog): marker via orthology, IEA based on IHH (Hsa), SHH (Hsa); IEA based on SHH (Hsa)
- Ssdp (Sequence-specific single-stranded DNA-binding protein): implicated, CEA (PBac{IT.GAL4}Ssdp<2082-G4>) PMID:37486945; CEA (P{TRiP.HMC05174}unspecified) PMID:37486945
- gig (gigas): implicated via orthology, IEA based on Tsc2 (Mmu), Tsc2 (Rno)
- Nlg3 (Neuroligin 3): implicated, CEA (Nrx-1<Δ83>|Nlg3<KO127>) PMID:38026694; CEA (Nlg3<KO127>|TI{TI}Nlg2<KO70>) PMID:38026694; CEA (P{UAS-Nlg3.Y}unspecified) PMID:32610435 | implicated via orthology, IEA based on Nlgn1 (Mmu), Nlgn3 (Mmu), Nlgn3 (Rno), Nlgn4l (Mmu), nlg-1 (
- AP-2sigma (Adaptor Protein complex 2, sigma subunit): implicated via orthology, IEA based on ap2s1 (Dre)
- Kdm5 (Lysine demethylase 5): implicated, CEA (P{PZ}Kdm5<10424>|P{lacW}Kdm5<k06801>) PMID:30902578; CEA (P{TRiP.HM05155}unspecified) PMID:30902578
- Nmdar1 (NMDA receptor 1): implicated via orthology, IEA based on Grin1 (Mmu)
- Trhn (Tryptophan hydroxylase neuronal): implicated, CEA (Trhn<01>) PMID:36253869
- kis (kismet): implicated, CEC (kis<1>) PMID:32609087; CEA (kis<1>) PMID:32609087; CEA (kis<1>|P{?SUPor-P}Pdk1<33>) PMID:32609087; 5 more | implicated via orthology, IEA based on Chd8 (Mmu)
- sfl (sulfateless): implicated, CEA (P{TRiP.GLC01656}unspecified) PMID:31316544
- org-1 (optomotor-blind-related-gene-1): implicated, CEA (Mi{ET1}org-1<MB01466>|PBac{SAstopDsRed}pasha<LL03660>) PMID:25816101 | implicated via orthology, IEA based on Tbx1 (Mmu)
- eIF4E4 (eukaryotic translation initiation factor 4E4): implicated via orthology, IEA based on CDC33 (Sce), Eif4e (Mmu)
- AstC-R2 (Allatostatin C receptor 2): marker via orthology, IEA based on OPRL1 (Hsa), OPRM1 (Hsa) | implicated via orthology, IEA based on Oprm1 (Mmu)
- Shal (Shaker cognate l): implicated via orthology, IEA based on KCND3 (Hsa)
- Thor (thor): implicated via orthology, IEA based on Eif4ebp2 (Mmu)
- sff (sugar-free frosting): implicated via orthology, IEA based on brsk2b (Dre)
- Pten (Phosphatase and tensin homolog): implicated via orthology, IEA based on Pten (Mmu)
- Tao (Tao): implicated, CEA (P{TRiP.GL00015}unspecified) PMID:31964717; CEA (P{TRiP.GL00015}unspecified) PMID:31383864; CEA (Tao<eta>) PMID:31964717; 2 more
- tsr (twinstar): implicated, CEA (tsr<N96A>) PMID:37853189
- CG10339 (uncharacterized protein): implicated via orthology, IEA based on Nlgn3 (Mmu)
- CG5098 (uncharacterized protein): implicated via orthology, IEA based on Tcf20 (Mmu)
- Nlg1 (Neuroligin 1): implicated, CEA (Nlg1<ex1.9>|Nlg1<ex2.3>) PMID:37853189; CEA (Nlg1<ex1.9>) PMID:38026694; CEA (Nlg1<ex2.3>) PMID:38026694 | implicated via orthology, IEA based on Nlgn1 (Mmu), Nlgn3 (Mmu), Nlgn3 (Rno), Nlgn4l (Mmu), nlg-1 (
- nej (nejire): implicated via orthology, IEA based on Crebbp (Mmu)
- alpha-Spec (alpha Spectrin): implicated, CEA (P{UAS-α-Spec.G}unspecified|P{UAS-shi.G}unspecified) PMID:25816101
- dlg1 (discs large 1): implicated, CEA (dlg1<1>|Pak<6>) PMID:25816101 | implicated via orthology, IEA based on Dlg4 (Mmu)
- eIF4E5 (eukaryotic translation initiation factor 4E5): implicated via orthology, IEA based on CDC33 (Sce), Eif4e (Mmu)
- FoxP (Forkhead box P): implicated via orthology, IEA based on FOXP2 (Hsa)
- POSH (Plenty of SH3s): implicated via orthology, IEA based on Sh3rf2 (Mmu)
- Hmt4-20 (Histone methyltransferase 4-20): implicated, CEA (P{KK109298}unspecified) PMID:28191889
- Prosap (prosap): implicated via orthology, IEA based on Shank2 (Mmu), Shank2 (Rno), Shank3 (Mmu), shank3b (Dre), shn
- mal (maroon-like): implicated via orthology, IEA based on mocs-1 (Cel)
- LanB2 (Laminin B2): implicated, CEA (P{KK107803}unspecified) PMID:28191889
- Scamp (scamp): implicated, CEA (M{UAS-Scamp.G302W}unspecified) PMID:31439720; CEA (P{TRiP.HMS01728}unspecified) PMID:31439720
- arm (armadillo): implicated via orthology, IEA based on Ctnnb1 (Mmu)
- Mef2 (Myocyte enhancer factor 2): implicated via orthology, IEA based on mef-2 (Cel)
- CrebB (Cyclic-AMP response element binding protein B): implicated via orthology, IEA based on Creb1 (Rno)
- Gad1 (Glutamic acid decarboxylase 1): marker via orthology, IEA based on Gad1 (Rno), Gad2 (Rno)
- JhI-21 (Juvenile hormone Inducible-21): implicated via orthology, IEA based on Slc7a5 (Mmu)
- ttv (tout-velu): implicated via orthology, IEA based on Ext1 (Mmu)
- if (inflated): implicated via orthology, IEA based on ITGA4 (Hsa)
- Itpr (Inositol 1,4,5,-trisphosphate receptor): implicated via orthology, IEA based on Itpr3 (Mmu)
- Trpgamma (Transient receptor potential cation channel gamma): implicated, CEA (P{KK107656}unspecified) PMID:35501408; CEA (Df(2L)ED1109|Trpγ<1>) PMID:35501408; CEA (Trpγ<1>|TI{GAL4}Trpγ<G4>) PMID:35501408
- CG43658 (uncharacterized protein): implicated via orthology, IEA based on Arhgef10 (Mmu)
- mt:ND6 (mitochondrial NADH-ubiquinone oxidoreductase chain 6): implicated via orthology, IEA based on mt-Nd6 (Mmu)
- Pdk1 (Phosphoinositide-dependent kinase 1): implicated, CEA (kis<1>|P{?SUPor-P}Pdk1<33>) PMID:32609087
- eIF4B (eukaryotic translation initiation factor 4B): marker via orthology, IEA based on EIF4B (Hsa)
- bchs (blue cheese): implicated, CEC (bchs<58>) PMID:32609087; CEA (bchs<58>) PMID:32609087; CEA (P{KK102172}unspecified) PMID:28191889; 2 more | implicated via orthology, IEA based on Wdfy3 (Mmu)
- vlc (vulcan): implicated via orthology, IEA based on Dlgap4 (Mmu)
- Unr (Upstream of N-ras): implicated, CEA (PBac{PB}Unr<c01923>) PMID:31579823; CEA (PBac{PB}Unr<c01923>|Df(3L)BSC815) PMID:31579823; CEA (PBac{PB}Unr<c01923>|Df(3L)BSC157) PMID:31579823; 1 more
- Aldh (Aldehyde dehydrogenase): implicated via orthology, IEA based on alh-1 (Cel)
- CdGAPr (Cd GTPase activating protein-related): implicated via orthology, IEA based on Arhgap32 (Mmu)
- Nhe3 (Na[+]/H[+] hydrogen exchanger 3): implicated, CEA (P{SUPor-P}Nhe3<KG08307>) PMID:30963913; CEA (P{SUPor-P}Nhe3<KG08307>|Df(2L)BSC187) PMID:30409797 | implicated via orthology, IEA based on Slc9a9 (Mmu)
- CenG1A (Centaurin gamma 1A): implicated, CEA (P{EPgy2}CenG1A<EY10943>) PMID:30262549; CEA (P{SUPor-P}CenG1A<KG00800>) PMID:30262549; CEA (P{NIG.31811R}unspecified) PMID:30262549
- Hr96 (Hormone receptor-like in 96): implicated via orthology, IEA based on VDR (Hsa)
- Pak (p21-activated kinase): implicated, CEA (dlg1<1>|Pak<6>) PMID:25816101 | implicated via orthology, IEA based on Pak2 (Mmu)
- mnb (minibrain): implicated via orthology, IEA based on DYRK1A (Hsa), dyrk1aa (Dre)
- CG31495 (uncharacterized protein): implicated via orthology, IEA based on Nsf (Mmu)
- ash1 (absent, small, or homeotic discs 1): implicated, CEA (Mi{ET1}ash1<MB03235>) PMID:32609087; CEC (Mi{ET1}ash1<MB03235>) PMID:32609087
- Nrg (Neuroglian): implicated via orthology, IEA based on Nrcam (Mmu)
- Usp30 (Ubiquitin specific protease 30): implicated via orthology, IEA based on USP30 (Hsa)
- DENR (Density regulated protein): implicated via orthology, IEA based on TMA22 (Sce)
- CASK (CASK): implicated, CEA (CASK<β-null>) PMID:33164597 | implicated via orthology, IEA based on lin-2 (Cel)
- Kdm2 (Lysine demethylase 2): implicated via orthology, IEA based on KDM2A (Hsa)
- Nlg4 (Neuroligin 4): implicated, CEA (Mi{ET1}Nlg4<MB03367>) PMID:27335463 | implicated via orthology, IEA based on Nlgn1 (Mmu), Nlgn3 (Mmu), Nlgn3 (Rno), nlg-1 (Cel)
- rl (rolled): implicated via orthology, IEA based on Mapk1 (Mmu)
- eIF4E3 (eukaryotic translation initiation factor 4E3): implicated via orthology, IEA based on CDC33 (Sce), Eif4e (Mmu)
- SerT (Serotonin transporter): implicated via orthology, IEA based on Slc6a4 (Mmu)
- Rim (Rab3 interacting molecule): implicated, CEA (Rim<103>) PMID:32609087; CEC (Rim<103>) PMID:32609087

Further genes annotated to more specific terms (48):
Adsl Ald1 Ank Ank2 Asph Atx2 Bhmt Ca-alpha1D Capr CG10465 CG10621 CG17841 CG8916 coro Dab Doc3 egg Epac Glo1 Grd Hsp60A Hsp60B Hsp60C Hsp60D Jarid2
KCNQ Kdm4A Kdm4B Klp68D LpR1 LpR2 mEFTu1 Nf1 Pa1 Pis Pp4-19C ps Ptr Ras85D Rdl rols Rph RpL10 Rpp25 Syb Tmlh toy Ypel

Identifier: DOID:0060041
Synonyms: ASD; Autism Spectrum Disorders
Parent terms: is a pervasive developmental disorder
Child terms with annotated genes: Asperger syndrome (1); intellectual developmental disorder with autistic features and language delay, with or without seizures (1); autistic disorder (72)
